Organism: Drosophila melanogaster
Source: Gene Ontology annotations
Aspect: biological process
Evidence codes: IEA electronic annotation; IMP mutant phenotype; ISS sequence or structural similarity

Genes annotated directly (3):
- Acsl (Acyl-CoA synthetase long-chain): involved in, IMP PMID:27656110
- PTPMT1 (Protein tyrosine phosphatase, mitochondrial 1): involved in, IEA
- PGS1 (Phosphatidylglycerophosphate synthase 1): involved in, ISS; IEA

Further genes annotated to more specific terms (2):
- CG33331 (uncharacterized protein)
- CLS (Cardiolipin synthase)

GO term: phosphatidylglycerol biosynthetic process
The chemical reactions and pathways resulting in the formation of phosphatidylglycerols, any of a class of phospholipids in which the phosphatidyl group is esterified to the hydroxyl group of glycerol.
Identifier: GO:0006655
Synonyms: phosphatidylglycerol anabolism; phosphatidylglycerol biosynthesis; phosphatidylglycerol formation; phosphatidylglycerol synthesis
Parent terms: is a phosphatidylglycerol metabolic process; is a glycerophospholipid biosynthetic process
Child terms with annotated genes: cardiolipin biosynthetic process (4)
